Factor: Peg3 (paternally expressed 3)
Species: Mus musculus
Database: ChIP-Atlas target genes
Method: ChIP-seq peaks within 1 kb of the transcription start site, averaged over public experiments; at most 1,000 genes are listed

Genes ranked by mean peak score (41):
Asmt, Hexim1, Gpx8, Sspn, Dazap2, Ddah2, Pgk1, Bod1, Mbd2, Plekhh3, Tnik, Prdm11, Sfxn5, Oasl1, Epc1, Pdk2, Sufu, Rin1, Pds5a, Anks6, Ndufs7, Msl3, Tob2, Wwc2, Lmo4,
Fbxo8, Cep44, Sumo3, Znrf1, Gm11100, Adam10, Zfat, Msl1, Abl1, Dpp3, Smarca2, Sephs1, Slc26a6, Zfp629, Sfswap, Nectin1
